# protein localization to phagophore assembly site

Organism: Aspergillus nidulans FGSC A4
Source: Gene Ontology annotations
Aspect: biological process
Evidence codes: IBA biological aspect of ancestor; IEA electronic annotation

Any process in which a protein is transported to, or maintained at, the phagophore assembly site (PAS).

Genes annotated directly (1):
- ANIA_05912 (Arf family GTPase ARL1): involved in, IEA

Genes annotated directly: involved in, IBA (6):
ANIA_04832, ANIA_07602, atg13, atg18, atg9, hsv2

Identifier: GO:0034497
Synonyms: protein localisation to phagophore assembly site; protein localization to PAS
Parent terms: is a intracellular protein localization; part of autophagosome assembly
